# POU2F3 (POU class 2 homeobox 3)

Organism: Homo sapiens
Source: ChEA3 tissue library, innate immunity
Content: genes co-expressed with the factor in samples of this tissue

Co-expressed genes (300):
ZFP42, DMKN, TRAPPC3L, PKD1L2, CFAP97D1, UPK1B, EPPIN, ACP7, CTD-2547L16.3, OR7D2, IQANK1, TCF23, SPATA6L, PDE11A, TCERG1L, AP002962.1, C8orf34, TMC7, OTUD6A, APELA, CYP27C1, CCDC27, SACK1F, RP11-749H20.3, YWHAQP5,
GDA, NLRP8, MIOX, ZNF7, C6orf141, PCDHB1, INMT, GUSBP2, RBM22P2, KIF6, CFAP107, GPLD1, VSTM4, AC109486.1, DAND5, RHD, AARD, VWA5B1, ROCK1P1, SLC52A1, ELAPOR1, RP1-296G17.3, IZUMO1, MLANA, KIR3DX1,
MTND1P10, RP11-129I12.3, TSPAN10, ZNF829, CFAP221, FUT1, POLN, NOX4, GALR1, SIM2, ZNF716, AC008686.1, RP11-111M22.2, CTD-2026D20.3, SRL, GCNT3, TRPV3, PGBD4, MRPS17P1, DNM1P46, FSD2, ZNF665, AL023875.1, LIPH, FAM221A,
SLC1A6, LPAL2, C6orf132, MIXL1, CRX, OR13I1P, MEIOC, HYKK, HERC2P5, A2ML1, RP11-386I23.1, EFCAB12, TRIM58, HERC2P8, ABO, ZNF774, STRC, CTD-2554C21.2, RP11-804M7.1, MAGIX, CFAP74, HTN1, RIC3, EFCAB5, RP11-15G8.1,
EFCAB3, FMO3, BCL2L15, PPP1R13L, OR8I1P, SLC26A4, CFAP69, SERPINA10, GRAMD4P3, MCF2L2, CCDC158, CCDC169, UGT2A1, PRR27, WTAPP1, AP006285.1, AP006285.2, KB-1980E6.2, MYCBPAP, ZNF835, SEC14L4, NOS3, SLC9A4, NOS1, KLK10,
TRIM72, RASEF, ZNF500, EFCAB11, NXNL2, SPINK9, FGD5P1, AC000095.12, C2orf81, ZNF90P1, DGCR5, LRRD1, KLF17, LYPD5, CYB5R5, LRRC74B, ADGRF1, HOGA1, KLRD1, RP11-307A17.2, TOMM20P3, FBXO15, PLPP2, CRPPA, PRDM5,
PIWIL3, ANKRD36BP2, LINC02898, OR4F14P, ZDHHC15, ZNF285, ZNF492, ANKUB1, ZC3H8, AL365202.1, ALG14, PLA2R1, SHOX, ZBTB8B, TRMT10B, PLA2G2C, MKRN9P, CLDN4, GSDMB, RP11-526A4.1, TDRD12, MYO15A, C4BPB, SLFN12L, UGT8,
SLC13A5, REDIC1, TPH2, RP11-154D6.2, ZNF527, CTD-2206N4.4, KCNV1, ZNF273, CTC-281F24.3, ZNF483, APOL5, RP11-629F19.1, PROM2, SLX4IP, ACSBG1, CYP3A43, MRPL57P1, RP11-473P24.2, PLIN5, APOB, SEC14L6, ADH4, SPIRE2, PCDHGA8, LCA5L,
RDH16, CYP1A2, CATSPERG, FBXL18, ONECUT3, GSTO2, CYP3A5, RAD54L2, SLC2A11, RPS4XP5, H2BC26, MGAT4C, EFCAB6, GANC, C12orf60, METTL8, SLC26A8, ZNF519, PRLHR, SLC15A1, CTD-2299E8.1, ALG11, GNRHR2, FLJ42102, CHEK2P4,
CCR4, TAC4, FLG2, DNAH2, STKLD1, CT45A8, GADL1, RP11-93O17.2, ZNF345, WTIP, TMEM40, TMPRSS4, ASB11, DMC1, SLCO1A2, PLXDC1, TMEM213, CCDC122, CCT6B, AC009060.1, LAMB4, PCDHA9, LINC02210, FOXL2NB, TOGARAM2,
KLK11, CCNI2, GDPGP1, LDHAL6CP, NPFFR1, ZNF99, TRPM6, CCDC171, ZNF233, KCNE4, KCNG4, AC008072.1, CA6, RP11-74M13.4, GLIPR1L2, GJD2, MYLK3, GGT6, MYO3B, SLC3A1, DENND2C, FSCB, FAM153CP, IRAK1BP1, TSSC2,
ZNF442, AC079753.4, TMPRSS2, PCDHB13, RP11-128B16.5, SLC24A2, CIMIP5, LCTL, AKR1B15, CCNB3P1, RBFOX3, RP11-308D16.2, CH17-472G23.2, TPM4P1, PDZD7, MTND4P30, FAM228B, SKINT1L, ACSL6, MARVELD2, HNRNPA1P54, ZNF429, STK31, ZNF493, COL28A1
